GO term: Ino80 complex
Species: Rattus norvegicus
Database: Gene Ontology annotations
Description: A multisubunit protein complex that contains the Ino80p ATPase; exhibits chromatin remodeling activity.
Identifier: GO:0031011
Synonyms: INO80 chromatin remodeling complex
Parent terms: is a INO80-type complex; part of nuclear chromosome
Aspect: cellular component
Evidence codes: IBA biological aspect of ancestor; IEA electronic annotation; ISO sequence orthology

Genes annotated directly (7):
- Actl6a (actin-like 6A): part of, ISO
- Actr5 (actin related protein 5): part of, IBA; IEA; ISO
- Actr8 (actin related protein 8): part of, ISO
- Nfrkb (nuclear factor related to kappa B binding protein): colocalizes with, IEA | part of, IEA; ISO
- Ruvbl1 (RuvB-like AAA ATPase 1): part of, IBA; ISO
- Tfpt (TCF3 fusion partner): part of, IBA; ISO
- Yy1 (YY1 transcription factor): part of, ISO

Genes annotated directly: part of, IEA; ISO (4):
Ino80d, Mcrs1, Ruvbl2, Uchl5

Genes annotated directly: part of, IEA; IBA; ISO (4):
- Ino80 (INO80 complex ATPase subunit)
- Ino80b (INO80 complex subunit B)
- Ino80c (INO80 complex subunit C)
- Ino80e (INO80 complex subunit E)
